GO term: histone H3K36 trimethyltransferase activity
Species: Rattus norvegicus
Database: Gene Ontology annotations
Description: Catalysis of the reaction: L-lysyl36-[histone H3] + 3 S-adenosyl-L-methionine = 3 H+ + N6,N6,N6-trimethyl-L-lysyl36-[histone H3] + 3 S-adenosyl-L-homocysteine. This reaction is the successive addition of three methyl groups to the lysine residue at position 36 of histone H3, producing histone H3K36me3.
Identifier: GO:0140955
Synonyms: histone H3K36 mono/di/trimethylase activity; histone H3K36 trimethylase activity; histone lysine N-trimethyltransferase activity (H3-K36 specific)
Parent terms: is a histone H3K36 methyltransferase activity
Aspect: molecular function
Evidence codes: IEA electronic annotation; ISO sequence orthology; ISS sequence or structural similarity

Genes annotated directly (2):
- Prdm9 (PR/SET domain 9): enables, IEA; ISS; ISO
- Setd5 (SET domain containing 5): enables, ISO

Genes annotated directly: enables, IEA; ISO (4):
- Setd2 (SET domain containing 2, histone lysine methyltransferase)
- Smyd5 (SMYD family member 5)
- Ash1l (ASH1 like histone lysine methyltransferase)
- Nsd2 (nuclear receptor binding SET domain protein 2)
